lactose synthase activity
Bos taurus, Gene Ontology annotations

Catalysis of the reaction: UDP-galactose + D-glucose = UDP + lactose.

Identifier: GO:0004461
Parent terms: is a UDP-galactosyltransferase activity
Aspect: molecular function
Evidence codes: EXP inferred from experiment; IEA electronic annotation; ISS sequence or structural similarity

Genes annotated directly (2):
- B4GALT1 (beta-1,4-galactosyltransferase 1): enables, EXP PMID:12927542; EXP PMID:9405390; IEA; ISS
- LALBA (lactalbumin alpha): enables, IEA
